Organism: Homo sapiens
Source: ChEA3, ARCHS4 co-expression library
Content: the 300 genes whose expression follows the factor's most closely across public RNA-seq samples

Co-expressed genes (300):
MYO9B, MAN2B1, CTSZ, OR10R1P, MMP14, RAPGEF1, LACC1, LAMP1, EMILIN2, FUCA1, DOT1L, CYP1B1, NFKB2, GRN, SEMA7A, SRC, ENG, FPR3, ARHGEF2, SLC16A3, CLCN7, CHPF2, INPPL1, RAB7B, STAB1,
FAM20C, PLEKHM2, MRC2, CTSB, KIAA0930, SLC43A3, TLN1, CD68, ATP13A3, NIBAN2, ARHGDIA, TSPAN4, MSC, RFTN1, PLEKHO2, TIMP2, TRAF1, TNIP1, SDF4, IRF5, ABCC1, MAFG, LGMN, RAB35, TNS3,
NRROS, TPM4, TRAM2, TIFAB, PPIF, NFKBIE, IFI30, COL6A1, COL6A2, FLNA, MYO1E, GPR68, BAX, HIC1, TRAF3, WDR1, AMPD3, ADGRA2, MYH9, CMKLR1, ACTR2, SZRD1, MFSD12, ABCD1, LHFPL2,
TTYH3, SIRPA, SEMA6B, GREM1, SYDE1, UAP1L1, NEK6, SLC15A3, SEC61A1, TGFBI, ANXA6, KCNAB2, CD80, CALR, MMP9, CCR5, PPAN-P2RY11, P4HB, TWIST2, LOXL2, PPP6R1, ARHGAP31, PLXND1, DRAM1, MGAT1,
GRINA, PIEZO1, ZNF469, CD248, ECM1, IL4I1, WDR81, COL1A1, CEMIP, SNX8, ZDHHC5, CLEC5A, PKM, FRMD6, MYO1G, COL12A1, EVC, VASN, SSH1, SLC7A11, SUPT6H, KCNN4, MSN, ACP5, GPNMB,
ANKRD33B, TICAM1, GAS6, PPP1R9B, SLAMF8, PLA2G7, COL6A3, PSAP, PI4K2A, AKT1S1, MEF2D, TNFSF9, RCN3, ZMIZ1, FCER2, MMP2, NACC1, HMOX1, ANKRD52, CHMP4B, TOR4A, RPTOR, ITGA5, METRNL, FKBP10,
LRFN4, U2AF2, UBE2Z, ICAM1, EFEMP2, FBRS, ZNF598, PALM2AKAP2, PPP1R18, EHD1, IRAK1, TRIO, CD40, TPRA1, EBI3, FBN1, EMILIN1, THBS1, PLOD3, CTSD, LASP1, INSIG1, SH3PXD2A, TSSK5P, LGALS1,
LOX, TYK2, RAB5C, LOXL1, ATF5, RAVER1, WNT5B, CENPB, HDLBP, HOMER3, SEPTIN9, EIF4G1, GALNT2, CAP1, COL23A1, TRIM25, CAVIN1, CEBPB, PRKCSH, BMF, SPHK1, SLC4A2, GANAB, MXRA8, ZC3H12C,
NCOR2, FHOD1, PIK3R5, CARM1, MYOF, MAPKAPK2, COL1A2, MOGS, CSF1R, SLC36A1, LONP1, PIK3R6, PRRC2A, CHST11, SIGLEC1, TRPM2, UPF1, ANAPC2, VAC14, HMX3, AP1B1, VEGFC, SWAP70, CAPG, ELK1,
ZC3H7B, HEXB, P2RY11, CD163L1, CCR1, RNH1, BLTP2, LAMC1, NUCB1, ATP10A, SLC43A2, PLXNB2, GNA12, MRGPRF, ELF4, FN1, DAB2, CCDC71, MTA2, MYO1C, PIM3, PNPLA6, TBC1D9B, CD109, ZNF646,
PLBD2, CTSL, MDFIC, ADCY3, EXT1, QSOX1, PCNX3, PES1, TFE3, IGF2R, TNFRSF14, EHD2, VIM, SLC7A1, CRIM1, MARVELD1, PLOD1, SEC16A, SH3GL1, WNT5A, LRP1, OGFR, PABPC4, PCOLCE, FSCN1,
TPCN1, SCARF2, LRRC59, FMNL3, DHX37, LIMK1, SBNO2, SMCR8, HEG1, LMNA, TNRC18, PIP5K1C, FCGRT, MAFB, HMGXB3, EVA1B, ZMIZ2, HLX, HPS6, COL5A1, ERF, KDM5C, GCN1, FSTL1, ATP13A1

Transcription factor: AHRR (aryl hydrocarbon receptor repressor)
